Organism: Homo sapiens
Source: Harmonizome dataset HMDB Metabolites of Enzymes
Set type: metabolite
Association: protein-metabolite associations by manual literature curation
Measurement: association by literature curation

Genes (39):
PIGX, PIGU, PIGO, PIGP, NPC2, PIGQ, PIGS, GLTPD2, PIGL, PIGH, PIGM, PIGV, B3GALT5, GBA2, CPTP, PIGW, GM2A, PIGG, GBGT1, PIGF, PIGC, PIGY, LBP, PIGT, CD1C,
B3GNT5, CD1E, PLEKHA8P1, GPAA1, PIGA, PIGK, CD1D, PIGB, CD1B, PLEKHA8, CD1A, PIGZ, GLTP, PIGN

Gene set: Ganglioside GT1c (d18:1/18:0)
Link: http://www.hmdb.ca/metabolites/HMDB12010
